Gene list: cubn
Species: Homo sapiens
Database: Harmonizome dataset GeneRIF Biological Term Annotations
Description: cubilin (intrinsic factor-cobalamin receptor). Cubilin (CUBN) acts as a receptor for intrinsic factor-vitamin B12 complexes. The role of receptor is supported by the presence of 27 CUB domains. Cubulin is located within the epithelium of intestine and kidney. Mutations in CUBN may play a role in autosomal recessive megaloblastic anemia. [provided by RefSeq, Jul 2008] (NCBI Entrez Gene Database, 8029)
Set type: biological term
Association: gene-biological term associations from literature-supported statements describing functions of genes
Measurement: association by literature curation

Genes (4):
AMN, CBLIF, CUBN, NEBL
